Relations of Homo sapiens F8A2 in curated interaction databases, through Pathway Commons

F8A2 interacts with ATG9A (BioGRID) [PMID 34369648]; CLUH (BioGRID) [PMID 33961781]; DNMT3A (BioGRID) [PMID 19139273]; HTT (IntAct/BioGRID/HPRD) [PMID 11035034, 32814053, 33961781]; ITFG2 (BioGRID) [PMID 33961781]; KPTN (BioGRID) [PMID 33961781]; MTNR1A (IntAct/BioGRID) [PMID 26514267]; RAB30 (IntAct/BioGRID) [PMID 28514442, 33961781]; RASA2 (BioGRID) [PMID 33961781]; SH3GLB1 (IntAct/BioGRID) [PMID 23414517]; SNTA1 (BioGRID) [PMID 15123239]; TLR10 (HPRD) [PMID 16482509].